regulation of postsynaptic density assembly
Bos taurus, Gene Ontology annotations

Any process that modulates the frequency, rate or extent of postsynaptic density assembly, the aggregation, arrangement and bonding together of a set of components to form a postsynaptic density.

Identifier: GO:0099151
Parent terms: is a regulation of postsynaptic specialization assembly; is a regulation of excitatory synapse assembly; is a regulation of postsynaptic density organization
Regulates: regulates postsynaptic density assembly
Aspect: biological process
Evidence codes: IBA biological aspect of ancestor; IEA electronic annotation

Genes annotated directly (3):
- CASKIN1 (CASK interacting protein 1): involved in, IBA; IEA
- LRFN4 (leucine rich repeat and fibronectin type III domain containing 4): involved in, IBA; IEA
- LRRC4B (leucine rich repeat containing 4B): involved in, IBA

Genes annotated directly: involved in, IEA (6):
CBLN1, GRID2, IL1RAP, PRICKLE1, PTK2B, PTPRS
